GO term: positive regulation of platelet-derived growth factor receptor signaling pathway
Species: Mus musculus
Database: Gene Ontology annotations
Description: Any process that increases the frequency, rate or extent of the platelet-derived growth factor receptor signaling pathway.
Identifier: GO:0010641
Synonyms: positive regulation of platelet-derived growth factor receptor signalling pathway
Parent terms: is a positive regulation of signal transduction; is a regulation of platelet-derived growth factor receptor signaling pathway
Regulates: positively regulates platelet-derived growth factor receptor signaling pathway
Child terms with annotated genes: positive regulation of platelet-derived growth factor receptor-beta signaling pathway (3)
Aspect: biological process
Evidence codes: IEA electronic annotation; ISO sequence orthology

Genes annotated directly (6):
- Il1r1 (interleukin 1 receptor, type I): involved in, ISO
- F3 (coagulation factor III, tissue factor): involved in, ISO
- F7 (coagulation factor VII): involved in, IEA; ISO
- Il1b (interleukin 1 beta): involved in, IEA; ISO
- Nrp1 (neuropilin 1): involved in, ISO; IEA
- Npr2 (natriuretic peptide receptor 2): involved in, ISO

Further genes annotated to more specific terms (3):
- Src (src proto-oncogene, non-receptor tyrosine kinase)
- Hip1r (huntingtin interacting protein 1 related)
- Hip1 (huntingtin interacting protein 1)
